Organism: Drosophila melanogaster
Source: Gene Ontology annotations
Aspect: cellular component
Evidence codes: IBA biological aspect of ancestor; IDA direct assay

Genes annotated directly (2):
- Rab11 (Rab11): located in, IDA PMID:15728675
- syd (sunday driver): located in, IDA PMID:11106729

Genes annotated directly: is active in, IBA (8):
Rab8, Rab9D, Rab9Db, Rab9E, Rab9Fa, Rab9Fb, RabX2, rgn

Further genes annotated to more specific terms (11):
AP-1gamma, Afti, AP-2mu, Chc, AP-2sigma, AP-1-2beta, AP-2alpha, AP-1sigma, Clc, AP-1mu, VAChT

GO term: trans-Golgi network transport vesicle
A vesicle that mediates transport between the trans-Golgi network and other parts of the cell.
Identifier: GO:0030140
Synonyms: TGN transport vesicle; trans-Golgi network constitutive secretory pathway transport vesicle
Parent terms: is a Golgi-associated vesicle; is a transport vesicle; is a clathrin-coated vesicle
Child terms with annotated genes: trans-Golgi network transport vesicle membrane (11)
